# regulation of cholesterol efflux

Organism: Homo sapiens
Source: Gene Ontology annotations
Aspect: biological process
Evidence codes: IBA biological aspect of ancestor; IEA electronic annotation; IMP mutant phenotype; ISS sequence or structural similarity

Any process that modulates the frequency, rate or extent of cholesterol efflux. Cholesterol efflux is the directed movement of cholesterol, cholest-5-en-3-beta-ol, out of a cell or organelle.

Genes annotated directly (7):
- YJEFN3 (YjeF N-terminal domain containing 3): involved in, ISS
- CETP (cholesteryl ester transfer protein): involved in, IMP PMID:16670775
- ABCA5 (ATP binding cassette subfamily A member 5): involved in, IMP PMID:25125465; ISS; IEA
- TTC39B (tetratricopeptide repeat domain 39B): involved in, ISS; IBA
- NAXE (NAD(P)HX epimerase): involved in, IMP PMID:23719382
- LAMTOR1 (late endosomal/lysosomal adaptor, MAPK and MTOR activator 1): involved in, IMP PMID:20544018
- ABCA8 (ATP binding cassette subfamily A member 8): involved in, IMP PMID:28882873

Further genes annotated to more specific terms (50):
- MIR302A (microRNA 302a)
- MIR758 (microRNA 758)
- CAV1 (caveolin 1)
- NR1H2 (nuclear receptor subfamily 1 group H member 2)
- MIR613 (microRNA 613)
- LRP1 (LDL receptor related protein 1)
- MIR27B (microRNA 27b)
- NFKB1 (nuclear factor kappa B subunit 1)
- MIR301B (microRNA 301b)
- MIR206 (microRNA 206)
- ABCG4 (ATP binding cassette subfamily G member 4)
- NR1H3 (nuclear receptor subfamily 1 group H member 3)
- GPS2 (G protein pathway suppressor 2)
- ABCA12 (ATP binding cassette subfamily A member 12)
- MIR33B (microRNA 33b)
- MIR19B1 (microRNA 19b-1)
- PON1 (paraoxonase 1)
- MIR26A1 (microRNA 26a-1)
- MIR27A (microRNA 27a)
- ABCA2 (ATP binding cassette subfamily A member 2)
- APOE (apolipoprotein E)
- MIR145 (microRNA 145)
- EEPD1 (endonuclease/exonuclease/phosphatase family domain containing 1)
- MIR33A (microRNA 33a)
- RXRA (retinoid X receptor alpha)
- SREBF2 (sterol regulatory element binding transcription factor 2)
- PPARG (peroxisome proliferator activated receptor gamma)
- MIR9-1 (microRNA 9-1)
- MIR93 (microRNA 93)
- MAPK3 (mitogen-activated protein kinase 3)
- PLTP (phospholipid transfer protein)
- PTCH1 (patched 1)
- MIR128-1 (microRNA 128-1)
- ABCA1 (ATP binding cassette subfamily A member 1)
- TREM2 (triggering receptor expressed on myeloid cells 2)
- APOA1 (apolipoprotein A1)
- MIR17 (microRNA 17)
- ADIPOQ (adiponectin, C1Q and collagen domain containing)
- ABCG1 (ATP binding cassette subfamily G member 1)
- EGF (epidermal growth factor)
- MIR130B (microRNA 130b)
- PLA2G10 (phospholipase A2 group X)
- MIR148A (microRNA 148a)
- MIR144 (microRNA 144)
- CES1 (carboxylesterase 1)
- SIRT1 (sirtuin 1)
- ZDHHC8 (zDHHC palmitoyltransferase 8)
- SHH (sonic hedgehog signaling molecule)
- ABCA3 (ATP binding cassette subfamily A member 3)
- ABCA7 (ATP binding cassette subfamily A member 7)

Identifier: GO:0010874
Parent terms: is a regulation of cholesterol transport
Regulates: regulates cholesterol efflux
Child terms with annotated genes: positive regulation of cholesterol efflux (27); negative regulation of cholesterol efflux (26)
